Set: Hypertensive hypokalemia familial
Species: Homo sapiens
Database: Enrichr library Rare Diseases AutoRIF ARCHS4 Predictions
Set type: genes associated with a disease
Resource: https://amp.pharm.mssm.edu/geneshot/

Genes (200):
ACE2, ACSL5, ADAMDEC1, ALDOB, AMN, ANPEP, AOC1, AOX1, APOBEC1, ARHGEF16, ATP2C2, ATP8B1, AVPR1A, B3GALT5, B3GNT3, BAIAP2L2, BCL2L15, BICDL2, BTNL3, BTNL8, C11orf86, C1orf115, C4B, C7, C9orf152,
CAPN5, CCL15-CCL14, CDC42EP5, CDH17, CDHR2, CDHR5, CDX1, CDX2, CEACAM1, CEACAM5, CES2, CES3, CGN, CHP2, CIMIP2B, CLCA1, CLCA4, CLDN3, CLDN4, CLDN7, CLRN3, CPO, CREB3L3, CUBN, CYP11A1,
CYP11B1, CYP17A1, CYP21A2, CYP4F12, DEFA5, DEFA6, DGAT1, DHRS11, DMBT1, DPEP1, ELF3, ELMO3, ENPEP, ENTPD5, ENTPD8, EPB41L4B, EPCAM, EPS8L2, EPS8L3, ERBB3, ERN2, FABP1, FABP2, FAM3B, FAM3D,
FCGBP, FDX1, FUT3, FUT6, FXYD3, GBA3, GCNT3, GGT6, GNA11, GPA33, GPR15LG, GSTA1, GUCA2A, GUCA2B, GUCY2C, HEPH, HHLA2, HNF4A, HNF4G, HPGD, HSD3B2, IGHA2, IL22RA1, INAVA, ISX,
ITLN1, ITLN2, KCNK3, KCNQ1, KHK, KLF5, KRT20, LGALS4, LYPD8, LYVE1, MALL, MAOA, MEP1A, MEP1B, MISP, MOGAT2, MST1R, MTMR11, MTTP, MUC13, MUC17, MUC3A, MYH14, MYO1A, MYO1D,
MYO5B, NAALADL1, NBL1, NEURL1B, NHERF4, NHSL3, NR1H4, NR1I2, NR5A1, NXPE4, PBLD, PCK1, PHGR1, PLA2G2A, PLCB3, PLEKHG6, PLS1, PPP1R14D, PRAP1, PRR15, PRR15L, PRSS8, PTPRH, RBM47, RBP2,
SACK1E, SCNN1A, SDCBP2, SELENOP, SI, SLC10A2, SLC13A2, SLC15A1, SLC23A1, SLC26A2, SLC26A3, SLC39A5, SLC44A4, SLC51B, SLC5A1, SLC5A12, SLC5A9, SLC6A19, SLC7A9, SLC9A3, ST14, ST6GALNAC1, STAP2, STAR, SULT2A1,
TBX3, TFCP2L1, TFF3, TJP3, TM4SF20, TMC4, TMEM184A, TMEM238L, TMEM253, TMEM45B, TMEM54, TMIGD1, TMPRSS4, TNXA, TRIM31, TRPM4, TSPAN1, TSPAN8, UGT2B17, USH1C, VIL1, VILL, VIPR1, XPNPEP2, ZG16
